# eticlopride

Organism: Homo sapiens
Source: Probes & Drugs

Targets (12):
- CYP1A2 (cytochrome P450 family 1 subfamily A member 2): biochemical pActivity 5.4
- CYP2D6 (cytochrome P450 family 2 subfamily D member 6 (gene/pseudogene)): biochemical pActivity 7.3
- DRD1 (dopamine receptor D1): biochemical pActivity 9.04
- DRD2 (dopamine receptor D2): biochemical pActivity 9.04
- DRD3 (dopamine receptor D3): biochemical pActivity 9.04
- DRD4 (dopamine receptor D4): biochemical pActivity 9.04
- DRD5 (dopamine receptor D5): biochemical pActivity 9.04
- HIF1A (hypoxia inducible factor 1 subunit alpha): biochemical pActivity 5.0
- KMT2A (lysine methyltransferase 2A): biochemical pActivity 4.65
- LEF: biochemical pActivity 5.0
- LMNA (lamin A/C): biochemical pActivity 5.1
- MEN1 (menin 1): biochemical pActivity 4.65
